encephalomalacia
Homo sapiens, Harmonizome dataset DISEASES Text-mining Gene-Disease Association Evidence Scores

Set type: disease
Association: gene-disease associations from automated text-mining of biomedical literature
Measurement: association by text-mining

Genes (121):
- CPVL (carboxypeptidase vitellogenic like)
- SERPINH1 (serpin family H member 1)
- MBP (myelin basic protein)
- SUOX (sulfite oxidase)
- PIGB (phosphatidylinositol glycan anchor biosynthesis class B)
- GPANK1 (G-patch domain and ankyrin repeats 1)
- MAGEA8 (MAGE family member A8)
- MOCS1 (molybdenum cofactor synthesis 1)
- SMC2 (structural maintenance of chromosomes 2)
- MYT1 (myelin transcription factor 1)
- GPR17 (G protein-coupled receptor 17)
- AVPR2 (arginine vasopressin receptor 2)
- OR4F29 (olfactory receptor family 4 subfamily F member 29)
- IL6 (interleukin 6)
- OLIG2 (oligodendrocyte transcription factor 2)
- TNF (tumor necrosis factor)
- PC (pyruvate carboxylase)
- FXYD1 (FXYD domain containing ion transport regulator 1)
- MAGEA9B (MAGE family member A9B)
- MAGEA9 (MAGE family member A9)
- SRPX2 (sushi repeat containing protein X-linked 2)
- IL1B (interleukin 1 beta)
- MAGEA12 (MAGE family member A12)
- OR10R2 (olfactory receptor family 10 subfamily R member 2)
- CASP3 (caspase 3)
- LOX (lysyl oxidase)
- ITPA (inosine triphosphatase)
- KNL1 (kinetochore scaffold 1)
- IKBKG (inhibitor of nuclear factor kappa B kinase regulatory subunit gamma)
- MYOF (myoferlin)
- EFNB3 (ephrin B3)
- SCGB3A1 (secretoglobin family 3A member 1)
- HLTF (helicase like transcription factor)
- UGP2 (UDP-glucose pyrophosphorylase 2)
- ESRRB (estrogen related receptor beta)
- NES (nestin)
- PEX1 (peroxisomal biogenesis factor 1)
- GRIN2C (glutamate ionotropic receptor NMDA type subunit 2C)
- GFAP (glial fibrillary acidic protein)
- PER2 (period circadian regulator 2)
- PDHA1 (pyruvate dehydrogenase E1 subunit alpha 1)
- MOCS3 (molybdenum cofactor synthesis 3)
- BMP5 (bone morphogenetic protein 5)
- VIP (vasoactive intestinal peptide)
- GRIA3 (glutamate ionotropic receptor AMPA type subunit 3)
- MAP3K7 (mitogen-activated protein kinase kinase kinase 7)
- GRIA1 (glutamate ionotropic receptor AMPA type subunit 1)
- PER3 (period circadian regulator 3)
- SOD2 (superoxide dismutase 2)
- PTPRZ1 (protein tyrosine phosphatase receptor type Z1)
- PER1 (period circadian regulator 1)
- APP (amyloid beta precursor protein)
- GARS1 (glycyl-tRNA synthetase 1)
- BLVRB (biliverdin reductase B)
- PAF1 (PAF1 component of Paf1/RNA polymerase II complex)
- RAD21 (RAD21 cohesin complex component)
- CAND2 (cullin associated and neddylation dissociated 2 (putative))
- SLC1A2 (solute carrier family 1 member 2)
- GDNF (glial cell derived neurotrophic factor)
- MRS2 (magnesium transporter MRS2)
- AIF1 (allograft inflammatory factor 1)
- SLC17A6 (solute carrier family 17 member 6)
- DPYSL2 (dihydropyrimidinase like 2)
- NKX6-2 (NK6 homeobox 2)
- WNT10B (Wnt family member 10B)
- PDHX (pyruvate dehydrogenase complex component X)
- ESRRA (estrogen related receptor alpha)
- CACNA1B (calcium voltage-gated channel subunit alpha1 B)
- MAG (myelin associated glycoprotein)
- DCX (doublecortin)
- MKKS (MKKS centrosomal shuttling protein)
- QDPR (quinoid dihydropteridine reductase)
- PVALB (parvalbumin)
- CLDN11 (claudin 11)
- MRI1 (methylthioribose-1-phosphate isomerase 1)
- CALB1 (calbindin 1)
- GRIA2 (glutamate ionotropic receptor AMPA type subunit 2)
- COL4A1 (collagen type IV alpha 1 chain)
- PLOD1 (procollagen-lysine,2-oxoglutarate 5-dioxygenase 1)
- CNTNAP2 (contactin associated protein 2)
- SLC17A7 (solute carrier family 17 member 7)
- MTHFR (methylenetetrahydrofolate reductase)
- DECR1 (2,4-dienoyl-CoA reductase 1)
- ASPH (aspartate beta-hydroxylase)
- S100B (S100 calcium binding protein B)
- FGR (FGR proto-oncogene, Src family tyrosine kinase)
- IFNG (interferon gamma)
- HEXA (hexosaminidase subunit alpha)
- CRP (C-reactive protein)
- CD68 (CD68 molecule)
- GREM2 (gremlin 2, DAN family BMP antagonist)
- EDA (ectodysplasin A)
- PTPRC (protein tyrosine phosphatase receptor type C)
- MAGEA1 (MAGE family member A1)
- PRDX2 (peroxiredoxin 2)
- SYN1 (synapsin I)
- HSPB7 (heat shock protein family B (small) member 7)
- FTH1 (ferritin heavy chain 1)
- RTN4 (reticulon 4)
- ASS1 (argininosuccinate synthase 1)
- CCL18 (C-C motif chemokine ligand 18)
- TH (tyrosine hydroxylase)
- CAT (catalase)
- PRDX1 (peroxiredoxin 1)
- PLA2G4A (phospholipase A2 group IVA)
- F5 (coagulation factor V)
- NEFH (neurofilament heavy chain)
- NGF (nerve growth factor)
- SLC1A3 (solute carrier family 1 member 3)
- KCNH2 (potassium voltage-gated channel subfamily H member 2)
- BCKDHA (branched chain keto acid dehydrogenase E1 subunit alpha)
- OR10K2 (olfactory receptor family 10 subfamily K member 2)
- GRM1 (glutamate metabotropic receptor 1)
- LY96 (lymphocyte antigen 96)
- SFTPD (surfactant protein D)
- TNFRSF1A (TNF receptor superfamily member 1A)
- SOX10 (SRY-box transcription factor 10)
- SLC17A5 (solute carrier family 17 member 5)
- OR10T2 (olfactory receptor family 10 subfamily T member 2)
- BBS2 (Bardet-Biedl syndrome 2)
- IL1RN (interleukin 1 receptor antagonist)
